# AMBRA1

Organism: Homo sapiens
Source: Harmonizome dataset Pathway Commons Protein-Protein Interactions
Set type: interacting protein
Association: protein-protein associations from low-throughput or high-throughput protein-protein interaction data
Measurement: association by data aggregation

autophagy/beclin-1 regulator 1.  (NCBI Entrez Gene Database, 55626)

Genes (208):
ABCD3, ABCE1, ACADM, ADSL, AFG3L2, AGGF1, AKAP8L, ALDH3A2, ALDH7A1, ALDH9A1, ANKFY1, ARB2A, ASB8, ASNS, ATG13, ATG14, ATG3, ATG4B, AURKA, BAG6, BCL2, BECN1, BECN2, BSG, CAND1,
CBFB, CBR1, CD302, CIZ1, CKAP4, COG5, COG7, COPA, COPS3, COPS4, COPS5, COPS6, COPS7A, COPS7B, CRBN, CREB3L2, CTTNBP2NL, CUL2, CUL4A, CUL4B, CUL5, DCAF1, DCAF10, DCAF11, DCAF12,
DCAF15, DCAF16, DCAF17, DCAF4, DCAF5, DCAF6, DCAF7, DCAF8, DDA1, DDB1, DDB2, DEFA1, DNAJB2, DNAJC7, DTL, DYNC1H1, DYNC1I2, DYNC1LI1, DYNC1LI2, DYNC2H1, DYNC2I1, DYNC2I2, DYNLL1, DYNLL2, DYNLRB1,
DZIP3, ECHS1, ELOB, ELOC, EML3, ERCC8, ESD, ETFA, FARSB, FBXO30, FBXO38, FKBP4, GET4, GLCCI1, GMPS, GNB2, GPHN, GPS1, GPS2, GSPT1, HADHA, HDAC2, HDAC3, HMMR, HUWE1,
IDH3A, IFFO2, IGF2R, IPO5, KANK1, KANK2, KDM1A, KNSTRN, LAP3, LARS1, LTA4H, LTF, LUC7L, MAGED1, MAP1B, MAPK6, MASTL, MCM2, MOB4, MORC3, MPO, MTHFD1L, MTOR, MTPAP, NAMPT,
NANS, NCOR1, NEK9, NRBF2, NUDC, NUP205, PA2G4, PAGE1, PDCD10, PGK1, PHGDH, PIGR, PIK3C3, PIK3R4, PIP, PPP2CA, PPP2CB, PPP2R1A, PRKAA1, PRKAR2A, PRKDC, PRKN, PSME3, PTOV1, RCN1,
RCOR1, RCOR3, RNF2, RNF7, RPA2, RPTOR, RUBCN, RUBCNL, SACK1D, SEH1L, SEPTIN9, SHMT2, SKP1, SLC1A5, SLC25A10, SLC25A13, SLC27A4, SMC1A, SMC3, SPAG5, SQSTM1, SRM, SRPRB, STK25, STRIP1,
STRN, STRN3, STRN4, STUB1, TARS1, TBC1D7, TBL1XR1, TLK1, TLK2, TP53BP1, TP53BP2, TRABD, TRAF6, TRPC4AP, TRPS1, TSC1, TUBA1A, UBC, UBD, UBE2D3, UBL4A, UBR2, ULK1, UMPS, USP50,
UVRAG, WARS1, WDTC1, ZMYM2, ZMYM3, ZMYM4, ZNF609, ZWINT

Link: http://www.ncbi.nlm.nih.gov/gene/55626
